uroporphyrinogen decarboxylase activity
Canis lupus familiaris, Gene Ontology annotations

Catalysis of the reaction: uroporphyrinogen-III = coproporphyrinogen + 4 CO2.

Identifier: GO:0004853
Parent terms: is a carboxy-lyase activity
Aspect: molecular function
Evidence codes: IEA electronic annotation

Genes annotated directly (1):
- UROD (uroporphyrinogen decarboxylase): enables, IEA
